Doyne honeycomb retinal dystrophy
Mus musculus, Alliance of Genome Resources disease annotations

A retinal drusen characterized by yellow-white deposits (drusen) that accumulate beneath the retinal pigment epithelium in the posterior pole of the eye in a honeycomb pattern and that has material basis in mutations in the EFEMP1 gene on chromosome 2p16.

Identifier: DOID:0060745
Synonyms: DHRD; Malattia Leventinese
Parent terms: is a autosomal dominant disease; is a optic disk drusen; is a retinal drusen
Evidence codes: IEA electronic annotation; TAS traceable author statement

Associated genes (1):
- Efemp1 (epidermal growth factor-containing fibulin-like extracellular matrix protein 1): implicated, TAS (Efemp1<tm1Eap>) PMID:17666404; TAS (Efemp1<tm1Lmar>) PMID:17664227 | implicated via orthology, IEA based on EFEMP1 (Hsa)
